Organism: Homo sapiens
Source: Harmonizome dataset GO Biological Process Annotations 2025
Set type: biological process
Association: gene-biological process associations from curated gene annotations
Measurement: association by literature curation

Genes (112):
- HLA-A (major histocompatibility complex, class I, A)
- ARID2 (AT-rich interaction domain 2)
- CCDC88B (coiled-coil and HOOK domain protein 88B)
- VCAM1 (vascular cell adhesion molecule 1)
- TNFSF4 (TNF superfamily member 4)
- IL6ST (interleukin 6 cytokine family signal transducer)
- HLA-DRB3 (major histocompatibility complex, class II, DR beta 3)
- IL6 (interleukin 6)
- IL1B (interleukin 1 beta)
- AIF1 (allograft inflammatory factor 1)
- SMARCB1 (SWI/SNF related BAF chromatin remodeling complex subunit B1)
- HLA-DQA1 (major histocompatibility complex, class II, DQ alpha 1)
- XBP1 (X-box binding protein 1)
- CD209 (CD209 molecule)
- ZP3 (zona pellucida glycoprotein 3)
- CD80 (CD80 molecule)
- HLA-DMB (major histocompatibility complex, class II, DM beta)
- SMARCD3 (SWI/SNF related BAF chromatin remodeling complex subunit D3)
- SIRPB1 (signal regulatory protein beta 1)
- CD28 (CD28 molecule)
- PYCARD (PYD and CARD domain containing)
- TNFRSF13C (TNF receptor superfamily member 13C)
- HLA-DQA2 (major histocompatibility complex, class II, DQ alpha 2)
- ZP4 (zona pellucida glycoprotein 4)
- NOD2 (nucleotide binding oligomerization domain containing 2)
- PRKCQ (protein kinase C theta)
- CD1D (CD1d molecule)
- CYRIB (CYFIP related Rac1 interactor B)
- YWHAG (tyrosine 3-monooxygenase/tryptophan 5-monooxygenase activation protein gamma)
- CD276 (CD276 molecule)
- SMARCA2 (SWI/SNF related BAF chromatin remodeling complex subunit ATPase 2)
- KLHL22 (kelch like family member 22)
- CCL2 (C-C motif chemokine ligand 2)
- PDCD1LG2 (programmed cell death 1 ligand 2)
- POTEF (POTE ankyrin domain family member F)
- SIRPA (signal regulatory protein alpha)
- SLC7A1 (solute carrier family 7 member 1)
- HLA-DRB5 (major histocompatibility complex, class II, DR beta 5)
- IL21 (interleukin 21)
- SMARCD2 (SWI/SNF related BAF chromatin remodeling complex subunit D2)
- ANXA1 (annexin A1)
- IL15 (interleukin 15)
- SMARCC2 (SWI/SNF related BAF chromatin remodeling complex subunit C2)
- LILRB2 (leukocyte immunoglobulin like receptor B2)
- NCK1 (NCK adaptor protein 1)
- JAK2 (Janus kinase 2)
- CD3E (CD3 epsilon subunit of T-cell receptor complex)
- ABL1 (ABL proto-oncogene 1, non-receptor tyrosine kinase)
- TNFSF11 (TNF superfamily member 11)
- GATA3 (GATA binding protein 3)
- CD86 (CD86 molecule)
- CCR7 (C-C motif chemokine receptor 7)
- TYK2 (tyrosine kinase 2)
- TFRC (transferrin receptor)
- IL7 (interleukin 7)
- B2M (beta-2-microglobulin)
- ABL2 (ABL proto-oncogene 2, non-receptor tyrosine kinase)
- FCHO1 (FCH and mu domain containing endocytic adaptor 1)
- SMARCE1 (SWI/SNF related BAF chromatin remodeling complex subunit E1)
- ZMIZ1 (zinc finger MIZ-type containing 1)
- ARID1A (AT-rich interaction domain 1A)
- CD40LG (CD40 ligand)
- NCK2 (NCK adaptor protein 2)
- RHOH (ras homolog family member H)
- CCL19 (C-C motif chemokine ligand 19)
- HLA-DPA1 (major histocompatibility complex, class II, DP alpha 1)
- ACTL6A (actin like 6A)
- CD81 (CD81 molecule)
- CD274 (CD274 molecule)
- THY1 (Thy-1 cell surface antigen)
- HLA-DOA (major histocompatibility complex, class II, DO alpha)
- HLA-DRA (major histocompatibility complex, class II, DR alpha)
- PRKAA1 (protein kinase AMP-activated catalytic subunit alpha 1)
- HLA-DOB (major histocompatibility complex, class II, DO beta)
- IL23A (interleukin 23 subunit alpha)
- FLOT2 (flotillin 2)
- CCR2 (C-C motif chemokine receptor 2)
- MDK (midkine)
- ARID1B (AT-rich interaction domain 1B)
- ZAP70 (zeta chain of T cell receptor associated protein kinase 70)
- ZBTB1 (zinc finger and BTB domain containing 1)
- LCK (LCK proto-oncogene, Src family tyrosine kinase)
- CD46 (CD46 molecule)
- CCL5 (C-C motif chemokine ligand 5)
- DOCK8 (dedicator of cytokinesis 8)
- IL36B (interleukin 36 beta)
- LEP (leptin)
- SMARCA4 (SWI/SNF related BAF chromatin remodeling complex subunit ATPase 4)
- HLA-DRB1 (major histocompatibility complex, class II, DR beta 1)
- CD47 (CD47 molecule)
- LGALS9 (galectin 9)
- IL4 (interleukin 4)
- FBXO38 (F-box protein 38)
- PBRM1 (polybromo 1)
- PTPRC (protein tyrosine phosphatase receptor type C)
- PPY (pancreatic polypeptide)
- CD70 (CD70 molecule)
- HLA-DQB2 (major histocompatibility complex, class II, DQ beta 2)
- PHF10 (PHD finger protein 10)
- CD6 (CD6 molecule)
- HSPD1 (heat shock protein family D (Hsp60) member 1)
- HLA-DMA (major histocompatibility complex, class II, DM alpha)
- HLA-DRB4 (major histocompatibility complex, class II, DR beta 4)
- NR5A2 (nuclear receptor subfamily 5 group A member 2)
- NCKAP1L (NCK associated protein 1 like)
- IL12B (interleukin 12B)
- SIRPG (signal regulatory protein gamma)
- ACTL6B (actin like 6B)
- BRD7 (bromodomain containing 7)
- SMARCC1 (SWI/SNF related BAF chromatin remodeling complex subunit C1)
- SMARCD1 (SWI/SNF related BAF chromatin remodeling complex subunit D1)
- IL23R (interleukin 23 receptor)

Gene list: positive regulation of T cell activation
Any process that activates or increases the frequency, rate or extent of T cell activation. (Gene Ontology, GO_0050870)
Link: http://amigo.geneontology.org/amigo/term/GO:0050870
